secondary heart field specification
Homo sapiens, Harmonizome dataset GO Biological Process Annotations 2015

The process that results in the delineation of a specific region of the lateral mesoderm into the area which will form the majority of the mesodermal component of the right ventricle, arterial pole (outflow tract) and venous pole (inflow tract). (Gene Ontology, GO_0003139)

Link: http://amigo.geneontology.org/amigo/term/GO:0003139
Set type: biological process

Genes (8):
- RBPJ (recombination signal binding protein for immunoglobulin kappa J region)
- FOXH1 (forkhead box H1)
- SMARCD3 (SWI/SNF related BAF chromatin remodeling complex subunit D3)
- ISL1 (ISL LIM homeobox 1)
- AXIN2 (axin 2)
- MESP1 (mesoderm posterior bHLH transcription factor 1)
- MEF2C (myocyte enhancer factor 2C)
- BMP4 (bone morphogenetic protein 4)
